# Domain of unknown function DUF3456

Organism: Homo sapiens
Source: Harmonizome dataset InterPro Predicted Protein Domain Annotations
Set type: protein domain
Association: protein-protein domain associations by sequence similarity to domain signatures
Measurement: association by computational motif search

Genes (7):
CNPY1, CNPY2, CNPY3, CNPY4, CRELD1, CRELD2, MZB1

Link: https://www.ebi.ac.uk/interpro/entry/IPR021852
